Organism: Homo sapiens
Source: ChEA3 tissue library, circulatory
Content: genes co-expressed with the factor in samples of this tissue

Co-expressed genes (300):
GLIS3, MN1, TSHZ3, PTGS1, DACT1, SH3PXD2A, MCU, CUX1, ITGA11, NFIX, ZCCHC24, EPB41L1, LMCD1, COL16A1, ASS1, ALDH1L2, CCDC80, IL17RD, DENND2B, INHBE, FAM168A, SLC31A1, RP11-48O20.5, SSC5D, C3,
UTP14C, SLC6A9, SIDT2, ADGRA2, YAP1, KCNJ9, RAB30, CTBS, DACT3, COL4A4, TEAD1, FGF11, ZHX2, CDH11, EPHB3, FBLN5, PKDCC, NTF4, PTGIS, GXYLT2, SMIM14, LMO4, VDR, TEAD3, IL1R1,
SNX33, BMP1, CFB, CHAC1, ADM2, ARHGEF40, EMILIN1, C1orf198, COL1A1, MMP2, CNN1, SUSD6, UNC5B, C1R, CDK14, MSC, SPEG, COL3A1, HERPUD1, FSTL1, AEBP1, SULF1, SERPINH1, SEC24D, CTIF,
CHRD, CYP2A6, ADAMTS2, SALL2, COL1A2, SLCO3A1, FBLN2, GSE1, HEG1, CFH, KIF26B, TRIB2, GATA6, PRKAB2, SNX30, CALD1, B3GNT9, PACS1, PPFIBP2, MYH10, FZD2, SERPINE2, ARNT, THBS2, CH25H,
SLC16A2, NXPH4, MRAS, COL6A3, PARVA, TCTN1, C1RL, TRAF5, PBX1, ATXN1, PCK2, MYH1, GLI2, RAB31, CREB3L1, C1S, PSAT1, SLC2A10, NPAS4, COL6A2, CSDC2, CCDC8, MRTFA, C17orf107, RUNX2,
C1QTNF1, OSMR, GRAMD2B, KCTD11, PCDHB6, TAGLN, PPP3CB, NPIPA1, COL6A1, RBP1, PCSK7, FRMPD4, BAMBI, VLDLR, NREP, VANGL2, ZMIZ1, LGR4, RUNX1, ARNT2, THPO, BCL9L, LOXL1, PIM1, ENAH,
MDFIC, ADCY7, ASNS, ELN, CREB3L2, ZFPM2, PKD2, FBN1, CNOT6LP1, L3HYPDH, LGALS3BP, PCDHB4, CEMIP, BGN, SNX19, CACNG7, ZNF503, VWA1, BICC1, ROBO1, GSTM2, SDC3, COL5A1, PRKD1, UST,
GPC6, ADAMTS10, SEZ6L2, FRS2, SIK3, BACE1, PCDHGB5, TRAM1, COL5A2, DPYSL3, PLAGL1, B4GALT1, MCC, THBS3, MSRB3, PCDHGA2, JDP2, COL4A3, FBXL22, CDKN2B, PXK, SH3BGRL, CYB561A3, PCDHB7, SERAC1,
FAM8A1, LTBP4, TAB3, ADAMTSL4, SYNC, NNMT, XBP1, SYTL5, CD200R1L, HMCN1, DVL3, ADGRL1, RTN4RL1, SLC1A4, FAM231D, RNF24, SESN3, FN1, TNS3, GOPC, ZNF827, PTK2B, P4HA2, MLC1, ITM2B,
GLIS2, SARM1, DIPK1A, SULT1E1, BNC2, ZHX3, STK38, PI16, ABC7-42404400C24.1, MEOX1, CYBRD1, EFEMP2, PTPN13, BMPR1A, APLNR, SIM2, RIC1, MEIS3, UBL3, LHFPL6, RANBP9, CPQ, TIMP2, FBXO9, ZFHX4,
PALLD, CEBPD, SLC7A4, RECK, TMEM165, CHSY1, NT5C2, TPD52L1, GPR135, PHF21A, ASAP3, NOS1, MTHFD2, BLTP3A, MRC2, CLEC3B, TSEN15, SLC30A10, OLFML3, CAPN9, PDLIM2, OBSL1, TPTEP1, RP11-495P10.9, DDIT4,
DDR2, SVEP1, TBC1D20, USP32P1, MXRA8, SMARCD3, SAMTOR, NR3C1, GFPT1, CNOT12, CYP2A7, PAK3, FOXJ2, EFNB3, ADAM12, GATA4, EBF3, B4GALT4, MFAP5, AZI2, SLC35E1, PRRX1, CCDC6, CCDC42, METTL24

Transcription factor: PKNOX2 (PBX/knotted 1 homeobox 2)
